GO term: skin development
Species: Homo sapiens
Database: Gene Ontology annotations
Description: The process whose specific outcome is the progression of the skin over time, from its formation to the mature structure. The skin is the external membranous integument of an animal. In vertebrates the skin generally consists of two layers, an outer nonsensitive and nonvascular epidermis (cuticle or skarfskin) composed of cells which are constantly growing and multiplying in the deeper, and being thrown off in the superficial layers, as well as an inner vascular dermis (cutis, corium or true skin) composed mostly of connective tissue.
Identifier: GO:0043588
Synonyms: animal skin development
Parent terms: is a animal organ development
Child terms with annotated genes: keratinocyte differentiation (91); skin morphogenesis (10); sebaceous gland development (3); skin epidermis development (63)
Aspect: biological process
Evidence codes: IBA biological aspect of ancestor; IDA direct assay; IEA electronic annotation; IEP expression pattern; IMP mutant phenotype; ISS sequence or structural similarity; NAS non-traceable author statement

Genes annotated directly (16):
- PKD1 (polycystin 1, transient receptor potential channel interacting): involved in, IEP PMID:11891195
- COL3A1 (collagen type III alpha 1 chain): involved in, IMP PMID:9036918; IBA; IEA
- COL5A2 (collagen type V alpha 2 chain): involved in, IMP PMID:9425231; ISS; IBA; IEA
- ITGA3 (integrin subunit alpha 3): involved in, IMP PMID:24621570
- WNT10A (Wnt family member 10A): involved in, IMP PMID:17847007; IMP PMID:19559398
- ASPRV1 (aspartic peptidase retroviral like 1): involved in, ISS
- COL5A1 (collagen type V alpha 1 chain): involved in, IMP PMID:9683580
- KRT9 (keratin 9): involved in, IDA PMID:7507869
- COL1A2 (collagen type I alpha 2 chain): involved in, IBA
- ABCB6 (ATP binding cassette subfamily B member 6 (LAN blood group)): involved in, IMP PMID:22100072
- COL5A3 (collagen type V alpha 3 chain): involved in, NAS PMID:10722718
- DSP (desmoplakin): involved in, IBA
- SLC2A10 (solute carrier family 2 member 10): acts upstream of or within, IMP PMID:18565096
- PDGFA (platelet derived growth factor subunit A): involved in, ISS
- ASCL4 (achaete-scute family bHLH transcription factor 4): involved in, NAS PMID:15475265
- ATP7A (ATPase copper transporting alpha): involved in, ISS

Genes annotated directly: involved in, IEA (10):
MYD88 TNFSF13B CDH11 BLOC1S6 TFAP2B NFKBIZ TRAF3IP2 PLEC FBN1 TSSK1B

Genes annotated directly: involved in, ISS; IEA (4):
DACT2 DHCR24 RIPK4 RYR1

Further genes annotated to more specific terms (144):
ABCA12, ACER1, ADAM9, AHDC1, AKR1C3, ALOX12, ALOX12B, ALOXE3, ALX4, ANXA1, APCDD1, ASAH1, BCL2, BCR, CASP14, CASP3, CDH3, CDSN, CERS3, CFAP100, CLDN1, CLDN4, CLIC4, COL1A1, CSTA,
CYSRT1, DLL1, DLX3, DSC1, DSG1, ELOVL1, EPHA2, EREG, ERRFI1, EVPL, EXPH5, FA2H, FGFR2, FLG, FLG2, FOXE1, FOXI3, FOXN1, FUZ, FZD3, GATA6, GBA1, GLI2, GNAS, GRHL2,
GRHL3, HDAC1, HDAC2, HDAC3, HRNR, IFT22, IFT27, IL17A, IL18, INHBA, ITGA2, ITGA6, ITGB4, IVL, JAG1, KDF1, KLF4, KLK5, KRT1, KRT10, KRT14, KRT16, KRT17, KRT2, KRT25,
KRT27, KRT28, KRT3, KRT4, KRT5, KRT6A, KRT6B, KRT6C, KRT7, KRT71, KRT72, KRT73, KRT74, KRT75, KRT76, KRT77, KRT78, KRT79, KRT80, KRT81, KRT82, KRT83, KRT84, KRT85, KRT86,
KRTAP6-1, KRTAP6-2, KRTAP6-3, LIPK, LIPM, LIPN, LOC112267897, LORICRIN, LSR, MAFB, MED1, NSUN2, OPN3, PI3, PIP5K1A, PLA2G10, POU2F3, PPP3CA, PSEN1, RHBDF2, S100A7, SCEL, SFN, SLC39A2, SLC39A7,
SOX9, SPRR1A, SPRR1B, SPRR2B, SPRR2E, SPRR2F, SPRR2G, SPRR3, ST14, TGFB2, TGM1, TGM3, TMEM79, TP63, TXNIP, UGCG, VPS33B, WNT16, WNT5A
